GO term: integrin alpha9-beta1 complex
Species: Canis lupus familiaris
Database: Gene Ontology annotations
Description: An integrin complex that comprises one alpha9 subunit and one beta1 subunit.
Identifier: GO:0034679
Synonyms: alpha9-beta1 integrin complex
Parent terms: is a integrin complex
Aspect: cellular component
Evidence codes: IBA biological aspect of ancestor; IEA electronic annotation

Genes annotated directly (2):
- ITGA9 (integrin subunit alpha 9): part of, IBA; IEA
- ITGB1 (integrin subunit beta 1): part of, IEA
